Organism: Sus scrofa
Source: Gene Ontology annotations
Aspect: molecular function
Evidence codes: IEA electronic annotation

Genes annotated directly (1):
- SIDT2 (SID1 transmembrane family member 2): enables, IEA

Further genes annotated to more specific terms (1):
SIDT1

GO term: nucleic acid transmembrane transporter activity
Enables the transfer of nucleic acids from one side of a membrane to the other. Nucleic acids are single or double-stranded polynucleotides involved in the storage, transmission and transfer of genetic information.
Identifier: GO:0051032
Parent terms: is a nucleobase-containing compound transmembrane transporter activity; is a macromolecule transmembrane transporter activity
Child terms with annotated genes: RNA transmembrane transporter activity (2)
